# Anxiety States, Neurotic

Organism: Homo sapiens
Source: DisGeNET, curated associations
Class: Mental or Behavioral Dysfunction

Associated genes (44):
- ADORA2A (adenosine A2a receptor): score 0.30; CTD; 4 papers
- APP (amyloid beta precursor protein): score 0.30; CTD; 1 papers
- CACNA1C (calcium voltage-gated channel subunit alpha1 C): score 0.30; CTD; 1 papers
- CHRNA5 (cholinergic receptor nicotinic alpha 5 subunit): score 0.30; CTD; 2 papers
- CHRNB2 (cholinergic receptor nicotinic beta 2 subunit): score 0.30; CTD; 1 papers
- CNR1 (cannabinoid receptor 1): score 0.30; CTD; 2 papers
- CRH (corticotropin releasing hormone): score 0.30; CTD; 11 papers
- CRHR1 (corticotropin releasing hormone receptor 1): score 0.30; CTD; 2 papers
- CRHR2 (corticotropin releasing hormone receptor 2): score 0.30; CTD; 1 papers
- CRP (C-reactive protein): score 0.30; CTD; 1 papers
- DNMT1 (DNA methyltransferase 1): score 0.30; CTD; 1 papers
- DRD2 (dopamine receptor D2): score 0.30; CTD; 2 papers
- FMR1 (fragile X messenger ribonucleoprotein 1): score 0.30; CTD; 1 papers
- FOS (Fos proto-oncogene, AP-1 transcription factor subunit): score 0.30; CTD; 1 papers
- GABRA2 (gamma-aminobutyric acid type A receptor subunit alpha2): score 0.30; CTD; 1 papers
- GLO1 (glyoxalase I): score 0.30; CTD; 1 papers
- GNB1 (G protein subunit beta 1): score 0.30; CTD; 1 papers
- GRM8 (glutamate metabotropic receptor 8): score 0.30; CTD; 1 papers
- HTR7 (5-hydroxytryptamine receptor 7): score 0.30; CTD; 1 papers
- IFNA2 (interferon alpha 2): score 0.30; CTD; 1 papers
- MAPT (microtubule associated protein tau): score 0.30; CTD; 1 papers
- MDK (midkine): score 0.30; CTD; 1 papers
- MECP2 (methyl-CpG binding protein 2): score 0.30; CTD; 1 papers
- MIF (macrophage migration inhibitory factor): score 0.30; CTD; 1 papers
- NPY (neuropeptide Y): score 0.30; CTD; 1 papers
- NPY1R (neuropeptide Y receptor Y1): score 0.30; CTD; 1 papers
- OXT (oxytocin/neurophysin I prepropeptide): score 0.30; CTD; 1 papers
- PAM (peptidylglycine alpha-amidating monooxygenase): score 0.30; CTD; 1 papers
- SERPINA1 (serpin family A member 1): score 0.30; CTD; 1 papers
- SLC6A3 (solute carrier family 6 member 3): score 0.30; CTD; 1 papers
- SLC6A4 (solute carrier family 6 member 4): score 0.30; CTD; 1 papers
- TG (thyroglobulin): score 0.30; CTD; 1 papers
- TNF (tumor necrosis factor): score 0.30; CTD; 1 papers
- UCN (urocortin): score 0.30; CTD; 1 papers
- EOMES (eomesodermin): score 0.30; CTD; 1 papers
- CARTPT (CART prepropeptide): score 0.30; CTD; 1 papers
- MAGI2 (membrane associated guanylate kinase, WW and PDZ domain containing 2): score 0.30; CTD; 1 papers
- RAI1 (retinoic acid induced 1): score 0.30; CTD; 1 papers
- DISC1 (DISC1 scaffold protein): score 0.30; CTD; 1 papers
- SHANK1 (SH3 and multiple ankyrin repeat domains 1): score 0.30; CTD; 1 papers
- DIXDC1 (DIX domain containing 1): score 0.30; CTD; 1 papers
- TAFA2 (TAFA chemokine like family member 2): score 0.30; CTD; 1 papers
- MIR34A (microRNA 34a): score 0.30; CTD; 1 papers
- NPS (neuropeptide S): score 0.30; CTD; 2 papers

UMLS: C0376280
